S1R agonist 1
Homo sapiens, Probes & Drugs

Targets (7):
- TMEM97 (transmembrane protein 97): biochemical pActivity 7.14
- GRIN1 (glutamate ionotropic receptor NMDA type subunit 1): cellular pActivity 6.2
- ADRA1B (adrenoceptor alpha 1B): biochemical pActivity 6.09
- SIGMAR1 (sigma receptor chaperone 1): biochemical pActivity 9.03
- ADRA1A (adrenoceptor alpha 1A): biochemical pActivity 6.09
- ADRA1D (adrenoceptor alpha 1D): biochemical pActivity 6.09
- GRIN2B (glutamate ionotropic receptor NMDA type subunit 2B): cellular pActivity 6.2
